Organism: Rattus norvegicus
Source: Gene Ontology annotations
Aspect: biological process
Evidence codes: IBA biological aspect of ancestor; IDA direct assay; IEA electronic annotation; ISO sequence orthology; ISS sequence or structural similarity

Genes annotated directly (11):
- Ephx2 (epoxide hydrolase 2): involved in, ISS; IBA; ISO
- Plpp1: involved in, IDA PMID:10359651; IDA PMID:8663293; IBA; IEA; 1 more
- Plpp2: involved in, ISS; IBA; ISO
- Plpp3: involved in, ISS; IBA; ISO
- Plpp4: involved in, ISO
- Plpp5: involved in, IBA; IEA; ISO
- Plpp6: involved in, IBA; ISO
- Plppr2: involved in, IBA
- Plppr3: involved in, IBA
- Plppr4: involved in, IDA PMID:12730698; IBA
- Sgpp1 (sphingosine-1-phosphate phosphatase 1): involved in, IBA

Shown not to apply (2):
- Plppr1: involved in, IDA PMID:14750979
- Plppr4 : involved in, ISO

Further genes annotated to more specific terms (29):
Inpp5k, Mtmr3, Impa2, Sacm1l, Inpp4b, Inpp5j, Synj2, Mtm1, Mtmr6, Inpp5b, Bpnt2, Inpp1, Ocrl, Impa1, Bpnt1, Inpp5e, Fig4, Mtmr2, Inppl1, Pip4p1, Pip4p2, Inpp5d, Mtmr7, Pten, Mtmr1,
Inpp5f, Inpp5a, Synj1, Mtmr4

GO term: phospholipid dephosphorylation
The process of removing one or more phosphate groups from a phosphorylated lipid, any member of a group of substances soluble in lipid solvents but only sparingly soluble in aqueous solvents.
Identifier: GO:0046839
Parent terms: is a dephosphorylation; is a lipid modification
Child terms with annotated genes: phosphatidylinositol dephosphorylation (29)
